Organism: Homo sapiens
Source: Harmonizome dataset GeneRIF Biological Term Annotations
Set type: biological term
Association: gene-biological term associations from literature-supported statements describing functions of genes
Measurement: association by literature curation

Genes (119):
ABCC4 AKR1C3 AKT1 AKT1S1 AKTIP ANXA3 APEX1 ATAD3A ATM ATR BAG4 BIRC5 CBX1 CBX5 CCNB1 CCT6A CDC25C CDKN1A CHEK1 CHEK2 CLIC1 COL4A2 CTSS DCX DLL4
DUSP1 EGFR ERBB2 ERP29 FANCD2 FLT1 FOXM1 FOXO3 GLS2 HIF1A HSP90B1 HSPA1A ICAM2 IFNG IGF1R IKBKE IL11 ILK ITGA3 ITGA5 ITGB1 KDM4B KDR LCN2 LDHA
LIF MAGED1 MAP2K4 MAPK14 MCL1 MIR17 MIR181A2 MIR185 MIR205 MIR21 MIR210 MIR221 MIR222 MIR23B MIR302A MIR34A MIR7-1 MKI67 MYC NDN NDRG2 NFKB1 NME1 NOTCH1 NOX4
PAK1 PARP1 PEBP1 PEBP4 PGK1 PIM1 PNPT1 PRKCD PRKDC PTEN PTGS2 RAD51 RASSF1 RASSF2 RBM14 RELA RHOB RPS3 RUNX3 S100A4 SCGB2A1 SCGB3A1 SH2B3 SIRT1 SKP2
SOCS3 SOD1 SOD2 SPARC STAT1 STAT3 TAX1BP3 TBXT TERT TGFB1 TNFRSF1A TOP1MT TP53 TPP1 TRAF2 UHRF1 VEGFA WNT2B ZEB1

Set: radioresistance
